Organism: Homo sapiens
Source: miEAA, GO Annotations indirect mature

microRNAs (523):
hsa-miR-301b-3p, hsa-miR-6744-3p, hsa-miR-3154, hsa-miR-214-3p, hsa-miR-6818-3p, hsa-miR-6830-3p, hsa-miR-6499-3p, hsa-miR-548f-3p, hsa-let-7e-5p, hsa-miR-27a-3p, hsa-miR-125b-5p, hsa-miR-7159-5p, hsa-miR-548am-3p, hsa-miR-335-5p, hsa-miR-3200-5p, hsa-miR-6739-3p, hsa-miR-6765-5p, hsa-miR-3677-5p, hsa-miR-3689d, hsa-miR-24-3p, hsa-miR-4798-5p, hsa-miR-5589-5p, hsa-miR-373-3p, hsa-miR-4731-5p, hsa-miR-146a-5p,
hsa-miR-302c-3p, hsa-miR-200b-3p, hsa-miR-1224-3p, hsa-miR-3619-5p, hsa-miR-4727-3p, hsa-miR-6753-5p, hsa-miR-4638-5p, hsa-miR-500b-3p, hsa-miR-429, hsa-miR-548ah-3p, hsa-miR-5692c, hsa-miR-4753-3p, hsa-miR-1281, hsa-miR-215-3p, hsa-miR-1914-3p, hsa-miR-378a-5p, hsa-miR-503-3p, hsa-miR-593-3p, hsa-miR-302b-5p, hsa-miR-10a-5p, hsa-miR-4705, hsa-miR-6811-3p, hsa-miR-764, hsa-miR-4485-5p, hsa-miR-6810-3p,
hsa-miR-4677-5p, hsa-miR-6778-3p, hsa-miR-557, hsa-miR-100-5p, hsa-miR-3132, hsa-miR-6891-3p, hsa-miR-30a-5p, hsa-miR-6072, hsa-miR-193b-5p, hsa-miR-6763-5p, hsa-miR-512-3p, hsa-miR-4429, hsa-miR-22-3p, hsa-miR-548c-3p, hsa-miR-130b-3p, hsa-miR-26b-5p, hsa-miR-1915-5p, hsa-miR-28-5p, hsa-miR-603, hsa-miR-539-5p, hsa-miR-29a-3p, hsa-miR-3663-5p, hsa-miR-7515, hsa-let-7g-5p, hsa-miR-98-5p,
hsa-miR-431-5p, hsa-miR-301a-3p, hsa-miR-4500, hsa-miR-4650-3p, hsa-miR-223-5p, hsa-miR-21-5p, hsa-miR-6807-5p, hsa-miR-190b-5p, hsa-miR-4772-3p, hsa-miR-765, hsa-miR-6764-5p, hsa-miR-374a-5p, hsa-miR-454-3p, hsa-miR-4714-5p, hsa-miR-4744, hsa-miR-204-5p, hsa-miR-4757-5p, hsa-miR-4707-5p, hsa-miR-6779-5p, hsa-miR-6881-5p, hsa-miR-1914-5p, hsa-miR-6821-3p, hsa-miR-3927-3p, hsa-miR-4690-3p, hsa-miR-642a-5p,
hsa-miR-5691, hsa-miR-6747-3p, hsa-miR-1-3p, hsa-miR-520g-3p, hsa-miR-1343-5p, hsa-miR-148a-3p, hsa-miR-5692b, hsa-miR-654-3p, hsa-miR-6831-5p, hsa-miR-497-5p, hsa-miR-3152-3p, hsa-miR-1307-3p, hsa-miR-302a-5p, hsa-miR-4742-5p, hsa-miR-4781-5p, hsa-miR-297, hsa-miR-6805-3p, hsa-miR-196b-3p, hsa-miR-5011-5p, hsa-miR-642b-3p, hsa-miR-3200-3p, hsa-miR-4711-3p, hsa-miR-4691-5p, hsa-miR-20b-5p, hsa-miR-6854-5p,
hsa-miR-299-3p, hsa-miR-4424, hsa-miR-1200, hsa-miR-133a-3p, hsa-miR-320b, hsa-miR-6506-5p, hsa-miR-939-5p, hsa-miR-452-3p, hsa-miR-191-3p, hsa-miR-491-5p, hsa-miR-3197, hsa-miR-3135b, hsa-miR-6894-5p, hsa-miR-485-5p, hsa-miR-4733-3p, hsa-miR-4478, hsa-miR-7847-3p, hsa-miR-30c-2-3p, hsa-miR-7851-3p, hsa-miR-3175, hsa-miR-6895-3p, hsa-let-7b-5p, hsa-miR-5194, hsa-miR-324-3p, hsa-miR-3177-5p,
hsa-miR-30b-3p, hsa-miR-498-5p, hsa-miR-1225-3p, hsa-miR-1915-3p, hsa-miR-155-5p, hsa-miR-197-3p, hsa-miR-6784-3p, hsa-miR-145-5p, hsa-miR-6722-5p, hsa-miR-4487, hsa-miR-4777-3p, hsa-miR-211-3p, hsa-miR-6890-3p, hsa-let-7i-5p, hsa-miR-182-5p, hsa-miR-410-3p, hsa-miR-4324, hsa-miR-126-3p, hsa-miR-2114-5p, hsa-miR-627-5p, hsa-miR-8084, hsa-miR-1197, hsa-miR-924, hsa-miR-711, hsa-miR-518a-5p,
hsa-miR-6801-3p, hsa-miR-3680-3p, hsa-miR-6846-3p, hsa-miR-374b-5p, hsa-miR-30e-3p, hsa-miR-490-3p, hsa-miR-548l, hsa-miR-6752-3p, hsa-miR-6769a-3p, hsa-miR-6856-3p, hsa-miR-590-3p, hsa-miR-3194-3p, hsa-miR-4684-5p, hsa-miR-7-5p, hsa-miR-4668-5p, hsa-miR-1976, hsa-miR-676-5p, hsa-miR-6738-5p, hsa-miR-3160-3p, hsa-miR-1183, hsa-miR-6792-3p, hsa-miR-592, hsa-miR-4460, hsa-miR-1304-5p, hsa-miR-6755-5p,
hsa-miR-1257, hsa-miR-6844, hsa-miR-1277-5p, hsa-miR-6758-5p, hsa-miR-9-3p, hsa-miR-6825-5p, hsa-miR-5089-5p, hsa-miR-3666, hsa-miR-6515-3p, hsa-miR-205-5p, hsa-miR-6780a-5p, hsa-miR-4421, hsa-miR-30c-5p, hsa-miR-5003-3p, hsa-miR-5088-3p, hsa-miR-195-5p, hsa-miR-7152-5p, hsa-miR-2467-5p, hsa-miR-4275, hsa-miR-4524a-3p, hsa-miR-4273, hsa-miR-6763-3p, hsa-miR-6892-3p, hsa-miR-4521, hsa-miR-548j-3p,
hsa-miR-181b-5p, hsa-miR-4649-3p, hsa-miR-4662a-5p, hsa-miR-6513-5p, hsa-miR-6838-5p, hsa-miR-937-5p, hsa-miR-181d-5p, hsa-miR-6883-5p, hsa-miR-124-3p, hsa-miR-5587-3p, hsa-miR-16-5p, hsa-let-7f-5p, hsa-miR-3689c, hsa-miR-328-3p, hsa-miR-6878-3p, hsa-miR-4728-3p, hsa-miR-642a-3p, hsa-miR-3174, hsa-miR-6829-3p, hsa-miR-375-3p, hsa-miR-619-3p, hsa-miR-3188, hsa-miR-7160-5p, hsa-miR-520b-3p, hsa-miR-1248,
hsa-miR-17-3p, hsa-miR-6798-5p, hsa-let-7g-3p, hsa-miR-3975, hsa-miR-212-5p, hsa-miR-4469, hsa-miR-6511b-5p, hsa-miR-5685, hsa-miR-766-3p, hsa-miR-671-5p, hsa-miR-6868-3p, hsa-miR-1911-3p, hsa-miR-7106-5p, hsa-miR-200a-3p, hsa-miR-6867-5p, hsa-miR-17-5p, hsa-miR-4728-5p, hsa-miR-200c-3p, hsa-miR-6086, hsa-miR-4673, hsa-miR-3133, hsa-miR-6790-3p, hsa-miR-214-5p, hsa-miR-665, hsa-miR-1304-3p,
hsa-miR-4635, hsa-miR-218-5p, hsa-miR-377-5p, hsa-miR-302d-3p, hsa-miR-6891-5p, hsa-miR-320d, hsa-miR-6788-5p, hsa-miR-5196-3p, hsa-miR-6131, hsa-miR-6773-3p, hsa-miR-302e, hsa-miR-1305, hsa-miR-6741-3p, hsa-miR-320c, hsa-miR-4480, hsa-miR-619-5p, hsa-miR-106b-5p, hsa-miR-421, hsa-miR-6802-3p, hsa-let-7a-5p, hsa-miR-524-5p, hsa-miR-548u, hsa-miR-153-3p, hsa-miR-548az-3p, hsa-miR-576-5p,
hsa-miR-4780, hsa-miR-130b-5p, hsa-miR-6862-3p, hsa-miR-424-5p, hsa-miR-181c-5p, hsa-miR-1251-3p, hsa-miR-491-3p, hsa-miR-4477a, hsa-miR-4276, hsa-miR-520d-5p, hsa-miR-548b-3p, hsa-miR-3622a-3p, hsa-miR-6851-5p, hsa-miR-5190, hsa-miR-3922-5p, hsa-miR-6864-3p, hsa-miR-6856-5p, hsa-miR-3652, hsa-miR-142-3p, hsa-miR-4753-5p, hsa-miR-4793-5p, hsa-miR-1179, hsa-miR-7154-3p, hsa-let-7c-3p, hsa-miR-3162-3p,
hsa-miR-6840-3p, hsa-miR-152-3p, hsa-miR-369-3p, hsa-miR-544b, hsa-miR-26a-5p, hsa-miR-520e-3p, hsa-miR-331-3p, hsa-miR-4739, hsa-miR-507, hsa-miR-877-5p, hsa-miR-193b-3p, hsa-miR-106a-5p, hsa-miR-339-5p, hsa-miR-8081, hsa-miR-92a-3p, hsa-miR-15b-5p, hsa-miR-8055, hsa-miR-520a-3p, hsa-miR-5000-3p, hsa-miR-20a-5p, hsa-miR-181a-5p, hsa-miR-3689b-3p, hsa-miR-1273h-5p, hsa-miR-4295, hsa-miR-3925-5p,
hsa-miR-761, hsa-miR-3667-3p, hsa-miR-526b-3p, hsa-miR-660-3p, hsa-miR-548ae-3p, hsa-miR-548ar-3p, hsa-miR-891b, hsa-miR-186-3p, hsa-let-7d-5p, hsa-let-7a-2-3p, hsa-miR-4722-3p, hsa-miR-4662a-3p, hsa-miR-4682, hsa-miR-374c-3p, hsa-miR-372-3p, hsa-miR-652-3p, hsa-miR-1237-3p, hsa-miR-122-3p, hsa-miR-339-3p, hsa-miR-640, hsa-miR-18b-5p, hsa-miR-103b, hsa-miR-6799-5p, hsa-miR-149-3p, hsa-miR-558,
hsa-miR-4509, hsa-miR-5193, hsa-miR-483-3p, hsa-miR-199a-3p, hsa-miR-93-5p, hsa-miR-216a-5p, hsa-miR-4778-3p, hsa-miR-106a-3p, hsa-miR-6511b-3p, hsa-miR-4645-5p, hsa-miR-548aw, hsa-miR-3122, hsa-miR-887-5p, hsa-miR-197-5p, hsa-miR-450a-1-3p, hsa-miR-2276-5p, hsa-miR-877-3p, hsa-miR-6078, hsa-miR-548x-3p, hsa-miR-670-3p, hsa-miR-6811-5p, hsa-miR-648, hsa-miR-519d-3p, hsa-miR-7156-5p, hsa-miR-1236-3p,
hsa-miR-567, hsa-miR-548aq-3p, hsa-miR-190a-5p, hsa-miR-6511a-3p, hsa-miR-4282, hsa-miR-194-3p, hsa-miR-4458, hsa-miR-5680, hsa-miR-3065-5p, hsa-miR-574-5p, hsa-miR-656-3p, hsa-miR-3929, hsa-miR-663b, hsa-miR-4755-3p, hsa-miR-6749-3p, hsa-miR-6880-5p, hsa-miR-3150a-3p, hsa-miR-320a-3p, hsa-miR-6514-3p, hsa-miR-6884-5p, hsa-miR-4451, hsa-miR-1233-3p, hsa-miR-6771-3p, hsa-miR-511-5p, hsa-miR-6892-5p,
hsa-miR-6791-3p, hsa-miR-520c-3p, hsa-miR-649, hsa-miR-4756-5p, hsa-miR-450b-5p, hsa-miR-520h, hsa-miR-15a-5p, hsa-miR-3713, hsa-miR-615-3p, hsa-miR-4779, hsa-miR-146a-3p, hsa-miR-1303, hsa-miR-128-3p, hsa-miR-6731-5p, hsa-let-7c-5p, hsa-miR-193a-3p, hsa-miR-1321, hsa-miR-148b-3p, hsa-miR-548e-3p, hsa-miR-7161-5p, hsa-miR-520d-3p, hsa-miR-141-5p, hsa-miR-8085, hsa-miR-6736-3p, hsa-miR-571,
hsa-miR-30c-1-3p, hsa-miR-3672, hsa-miR-6516-5p, hsa-miR-18a-3p, hsa-miR-6510-5p, hsa-miR-505-3p, hsa-miR-3121-3p, hsa-miR-6134, hsa-miR-1913, hsa-miR-7977, hsa-miR-7849-3p, hsa-miR-615-5p, hsa-miR-6787-3p, hsa-miR-302a-3p, hsa-miR-3913-5p, hsa-miR-302b-3p, hsa-miR-6847-3p, hsa-miR-4707-3p, hsa-miR-4430, hsa-miR-302d-5p, hsa-miR-561-5p, hsa-miR-6832-5p, hsa-miR-493-5p, hsa-miR-4436a, hsa-miR-548av-3p,
hsa-miR-548a-3p, hsa-miR-548m, hsa-miR-6727-3p, hsa-miR-6841-3p, hsa-miR-484, hsa-miR-527, hsa-miR-6870-3p, hsa-miR-618, hsa-miR-4284, hsa-miR-3614-3p, hsa-miR-3173-3p, hsa-miR-129-5p, hsa-miR-3689a-3p, hsa-miR-6879-3p, hsa-miR-4294, hsa-miR-4428, hsa-miR-6881-3p, hsa-miR-6809-5p, hsa-miR-150-5p, hsa-miR-3123, hsa-miR-1296-3p, hsa-miR-6785-5p, hsa-miR-346, hsa-miR-106b-3p, hsa-miR-130a-3p,
hsa-miR-4252, hsa-miR-202-3p, hsa-miR-4726-3p, hsa-miR-4666a-3p, hsa-miR-219a-1-3p, hsa-miR-766-5p, hsa-miR-595, hsa-miR-3934-5p, hsa-miR-548n, hsa-miR-1226-3p, hsa-miR-4433b-3p, hsa-miR-190a-3p, hsa-miR-34a-5p, hsa-miR-4699-3p, hsa-miR-219b-5p, hsa-miR-4697-3p, hsa-miR-1247-3p, hsa-miR-5699-3p, hsa-miR-455-3p, hsa-miR-548aj-3p, hsa-miR-10a-3p, hsa-miR-125a-3p, hsa-miR-6884-3p

microRNA set: positive regulation of activated T cell proliferation (GO:0042104)
